# snare complex

Organism: Homo sapiens
Source: Harmonizome dataset GO Cellular Component Annotations 2015
Set type: cellular component

A protein complex involved in membrane fusion; a stable ternary complex consisting of a four-helix bundle, usually formed from one R-SNARE and three Q-SNAREs with an ionic layer sandwiched between hydrophobic layers. One well-characterized example is the neuronal SNARE complex formed of synaptobrevin 2, syntaxin 1a, and SNAP-25. (Gene Ontology, GO_0031201)

Genes (49):
BET1L, BLOC1S6, BNIP1, CPLX1, CPLX2, DOC2B, GOSR1, GOSR2, NAPA, NAPB, NAPG, SCAMP5, SCFD1, SEC22A, SEC22C, SNAP23, SNAP25, SNAP29, SNAP47, SNX4, STX10, STX11, STX12, STX16, STX17,
STX18, STX19, STX1A, STX1B, STX2, STX3, STX4, STX5, STX6, STX7, STX8, STXBP2, SYT1, TSNARE1, VAMP1, VAMP2, VAMP3, VAMP4, VAMP5, VAMP7, VAMP8, VTI1A, VTI1B, YKT6

Link: http://amigo.geneontology.org/amigo/term/GO:0031201
